Organism: Homo sapiens
Source: Enrichr library ChEA 2022 (part 2 of 2)
Set type: target genes near binding peaks of a transcription factor in ChIP experiments
Resource: https://maayanlab.cloud/chea3/

Genes, continued:
MRPL42, MRPL51, MRPL54, MRPL55, MRPL58, MRPS12, MRPS15, MRPS17, MRPS18B, MRPS28, MRPS33, MRTFB, MSANTD3, MSANTD4, MSH2, MSI2, MSL1, MSL2, MSL3, MSN, MSRA, MSRB1, MTCH2, MTDH, MTERF1,
MTERF3, MTERF4, MTF1, MTFP1, MTFR1, MTFR2, MTHFD1, MTHFD1L, MTHFD2, MTMR3, MTMR4, MTMR6, MTMR9, MTRES1, MTREX, MTURN, MTUS1, MUC1, MUS81, MXD1, MXI1, MYADM, MYBBP1A, MYBL1, MYC,
MYCL, MYH9, MYL5, MYL6B, MYLIP, MYO15B, MYO18A, MYO1B, MYO1D, MYO5B, MYO7A, MYOG, MYRF, MZT2B, NAA20, NAA25, NAA38, NAA60, NAA80, NAB2, NABP2, NACC2, NADK2, NAE1, NAGK,
NAMPT, NANS, NAP1L4, NAPA, NAPEPLD, NARF, NAT1, NAT9, NATD1, NBEAL2, NBN, NBPF10, NBR1, NCALD, NCAPH, NCAPH2, NCBP1, NCBP2AS2, NCEH1, NCKAP1, NCKIPSD, NCOA2, NCOA5, NCOR2, NDC1,
NDRG1, NDRG3, NDUFA7, NDUFAB1, NDUFAF3, NDUFAF4, NDUFAF6, NDUFAF8, NDUFB1, NDUFB10, NDUFB3, NDUFB7, NDUFS7, NDUFV1, NECAB2, NECAP2, NECTIN1, NECTIN2, NECTIN3, NEK3, NEK5, NEK7, NEK8, NEK9, NELFA,
NELFB, NEMF, NES, NETO2, NEURL3, NFASC, NFATC1, NFATC2, NFATC4, NFE2, NFE2L2, NFE2L3, NFKB1, NFKB2, NFKBIA, NFKBIE, NFKBIL1, NFKBIZ, NFX1, NFYA, NGDN, NGFR, NHEJ1, NHERF1, NHLRC1,
NIBAN2, NIP7, NIPSNAP2, NIT2, NKIRAS1, NKIRAS2, NLE1, NLRX1, NMB, NME2, NMUR1, NOB1, NOCT, NOG, NOL11, NOL12, NOL6, NOL7, NOL9, NOLC1, NOM1, NOMO1, NOP53, NOTUM, NOXA1,
NPAS1, NPBWR1, NPC1, NPDC1, NPFF, NPLOC4, NPPC, NPR1, NPR2, NPRL2, NPRL3, NR1D2, NR2F1, NR2F6, NR4A1, NR4A3, NR6A1, NRARP, NRDE2, NRF1, NRL, NRM, NRN1L, NRP1, NRXN2,
NSD2, NSD3, NSFL1C, NSMCE4A, NSUN4, NT5C, NT5C3A, NT5C3B, NTAN1, NTHL1, NTMT1, NUAK2, NUDCD1, NUDCD2, NUDCD3, NUDT14, NUDT17, NUDT18, NUDT22, NUDT3, NUDT8, NUF2, NUP205, NUP43, NUP58,
NUP62, NUP85, NUS1, NUTF2, NXF1, NXPH3, NYAP1, OAF, OARD1, OCEL1, ODC1, ODR4, OGA, OGDH, OGG1, OIP5, OLFM1, OLFM2, OLFML3, OMA1, OPA1, OPHN1, OPN5, OR2L13, ORAI1,
OSBP, OSBPL3, OSBPL6, OSBPL8, OSGEPL1, OSGIN2, OTUD3, OTUD4, OTUD6B, OVCH2, OXR1, OXSR1, OXTR, P2RX4, P2RY11, P3H4, P4HB, P4HTM, PA2G4, PABPC1, PABPC4, PABPN1, PACS1, PACS2, PAF1,
PAFAH2, PAG1, PAGR1, PAIP1, PAIP2, PALM, PAN2, PANK2, PAPOLA, PAPSS1, PAQR3, PAQR4, PARD6A, PARK7, PARL, PARP1, PARP10, PARP14, PARP16, PARP3, PATZ1, PAWR, PAXX, PBXIP1, PCBD2,
PCBP2, PCCB, PCDH1, PCDH12, PCDH8, PCDHA4, PCDHAC1, PCID2, PCK2, PCLO, PCM1, PCMTD2, PCNA, PCNP, PCNT, PCNX1, PCNX3, PDCD5, PDCL, PDE2A, PDE4A, PDE4DIP, PDE5A, PDE6D, PDGFC,
PDGFRL, PDIA6, PDK1, PDK2, PDK4, PDLIM7, PDRG1, PDS5A, PDS5B, PDSS2, PDXDC1, PDZD9, PDZRN3, PEAR1, PEG10, PER3, PERM1, PERP, PET117, PEX10, PEX26, PEX5, PEX6, PEX7, PFDN4,
PFKFB3, PFKFB4, PFKL, PFN1, PFN3, PGAM1, PGAM5, PGAP2, PGAP3, PGBD2, PGLS, PGM1, PGP, PGRMC2, PGS1, PHC2, PHETA1, PHF12, PHF20L1, PHF23, PHF5A, PHKA2, PHLDA1, PHLDA2, PHLDB2,
PHLDB3, PHRF1, PHTF2, PHYH, PI4K2B, PI4KA, PIAS4, PIEZO1, PIGC, PIGH, PIGO, PIGP, PIGQ, PIGW, PIGX, PIGZ, PIK3R1, PIKFYVE, PIM1, PIM3, PINK1, PINX1, PIP4P2, PIP5K1C, PISD,
PITPNC1, PITPNM1, PKIA, PKN1, PKN3, PKNOX1, PKP2, PLA2G1B, PLA2G4C, PLA2G6, PLAA, PLAGL1, PLB1, PLBD2, PLCB1, PLCB3, PLCD1, PLCD3, PLCL2, PLEC, PLEKHA2, PLEKHA8, PLEKHF2, PLEKHG2, PLEKHG4,
PLEKHG5, PLEKHH1, PLEKHH3, PLEKHJ1, PLEKHM3, PLK1, PLK2, PLK3, PLOD2, PLPBP, PLPP6, PLPPR2, PLS1, PLXDC1, PMEPA1, PMP22, PMPCB, PMVK, PNISR, PNKD, PNPLA6, PNPLA8, POC1A, POC1B-GALNT4, POLDIP3,
POLE, POLG2, POLH, POLM, POLN, POLQ, POLR2A, POLR2C, POLR2J, POLR2J3, POLR3A, POLR3B, POLR3E, POLR3K, POM121, POMGNT2, POMK, PON2, POP5, POP7, POU2F1, POU2F3, PPARD, PPARGC1A, PPCS,
PPDPF, PPEF2, PPFIA3, PPFIBP2, PPIB, PPIF, PPIL4, PPM1D, PPM1F, PPM1H, PPM1J, PPOX, PPP1CA, PPP1CC, PPP1R12B, PPP1R14B, PPP1R15A, PPP1R15B, PPP1R21, PPP1R35, PPP1R3B, PPP1R3E, PPP1R9B, PPP2CA, PPP2CB,
PPP2R3A, PPP2R5A, PPP2R5B, PPP2R5C, PPP2R5E, PPP3R1, PPP5C, PPP6R1, PPP6R2, PPP6R3, PPRC1, PPY, PRAME, PRDM15, PRDM4, PRDM8, PRDX5, PREP, PREX1, PRICKLE1, PRIM2, PRKAA1, PRKAB1, PRKAB2, PRKAR1A,
PRKAR2A, PRKCD, PRKCH, PRKCI, PRKD1, PRKN, PRMT1, PRMT3, PRMT5, PRMT7, PRND, PRPF39, PRPF6, PRPH, PRR7, PRRC2B, PRRT2, PRSS27, PRSS48, PRSS53, PRSS56, PSD4, PSMA1, PSMA4, PSMA7,
PSMB7, PSMB9, PSMC3IP, PSMC4, PSMD1, PSMD12, PSMD2, PSMD3, PSMD4, PSMD6, PSMD8, PSMD9, PSME3, PSMG1, PSORS1C2, PSRC1, PTBP1, PTBP3, PTCH1, PTDSS2, PTGES2, PTGES3, PTGR1, PTK2, PTK2B,
PTK6, PTMA, PTMS, PTPA, PTPN11, PTPN12, PTPN6, PTPN9, PTPRE, PTPRF, PTPRN2, PTPRT, PTPRU, PUM2, PURB, PUS7, PUSL1, PWWP2A, PWWP3A, PXK, PXN, PXT1, PXYLP1, PYGO2, PYM1,
PYROXD1, QDPR, QKI, QPCTL, QRICH1, QTGAL, R3HCC1, RAB11FIP1, RAB13, RAB14, RAB20, RAB27A, RAB2B, RAB32, RAB33B, RAB35, RAB3A, RAB3IP, RAB5C, RAB5IF, RAB6A, RAB7A, RAB8A, RABEP2, RABEPK,
RABGEF1, RABGGTA, RAC3, RAD17, RAD18, RAD21, RAD23A, RAD51D, RAD52, RADIL, RAI1, RALGAPA2, RALGDS, RALY, RANBP2, RANBP3, RANBP9, RAP2A, RAP2B, RAPGEF1, RAPGEF3, RARA, RARG, RARS1, RASA2,
RASD1, RASGEF1B, RASGEF1C, RASGRP1, RASGRP2, RASL11A, RASSF1, RASSF5, RBM12B, RBM15B, RBM17, RBM22, RBM28, RBM33, RBM42, RBM45, RBM48, RBM4B, RBPMS, RBX1, RCAN1, RCC1, RCC1L, RCCD1, RCN2,
RCOR1, RCOR3, RDH10, RDH14, REEP4, RELA, RELT, REPIN1, REPS1, RER1, RERG, RESF1, RET, RETREG2, REV1, REX1BD, REXO1, RFC2, RFFL, RFK, RFPL2, RFX1, RFX3, RGL2, RGMB,
RGS9, RHBDF2, RHEBL1, RHOA, RHOB, RHOC, RHOF, RHOG, RHOT1, RHOT2, RHOU, RHPN1, RIC8A, RICTOR, RIDA, RIF1, RILP, RILPL1, RINT1, RIOK2, RIPK2, RIPOR3, RMC1, RMDN1, RMDN2,
RNASE7, RNASEH2B, RNASEH2C, RNF114, RNF123, RNF126, RNF135, RNF139, RNF14, RNF144A, RNF144B, RNF146, RNF150, RNF19A, RNF207, RNF213, RNF214, RNF215, RNF216, RNF224, RNF26, RNF31, RNF38, RNF43, RNF44,
RNF7, RNH1, RNPEP, RNPEPL1, RNPS1, ROBO1, ROBO3, ROCK2, ROGDI, ROR1, RORC, RP9, RPAP3, RPGR, RPL10A, RPL11, RPL18A, RPL26, RPL27, RPL29, RPL3, RPL32, RPL35, RPL36, RPL38,
RPL5, RPL7A, RPL8, RPL9, RPN1, RPN2, RPP14, RPP25L, RPP40, RPRM, RPS10-NUDT3, RPS12, RPS14, RPS15, RPS19, RPS19BP1, RPS20, RPS26, RPS29, RPS3A, RPS6KA4, RPS6KA5, RPUSD1, RPUSD3, RRAGA,
RRBP1, RRM2B, RRP1, RRP8, RSAD1, RSF1, RSKR, RSL1D1, RSPH3, RSPH6A, RSRC2, RTBDN, RTN3, RTN4, RTN4RL2, RUFY1, RUFY2, RUNDC3B, RUNX1, RUNX1T1, RUSC1, RUSC2, RWDD1, RXRB, S100PBP,
SAAL1, SAC3D1, SACK1D, SACK1H, SACM1L, SAE1, SAMD1, SAMD10, SAMD11, SAMD4A, SAMD4B, SAMD5, SAP30BP, SAT1, SATB2, SAYSD1, SBDS, SBK1, SBNO1, SCAF1, SCAF11, SCAF8, SCAI, SCAMP3, SCAMP4,
SCAND1, SCAP, SCARA5, SCD, SCGB1C1, SCN4B, SCN8A, SCN9A, SCNN1A, SCNN1G, SCO2, SCRIB, SCRN2, SDCBP2, SDF2L1, SDHAF3, SDK1, SEC16A, SEC22A, SEC22C, SEC24A, SEC24D, SEC31B, SEC61A1, SECISBP2,
SELENOO, SELENOS, SEMA3B, SEMA3C, SEMA3D, SEMA3F, SEMA3G, SEMA5B, SEMA6B, SEMA7A, SENP2, SENP5, SEPHS2, SEPTIN10, SEPTIN2, SEPTIN9, SERTAD1, SESTD1, SETD1A, SETD6, SETD7, SETDB1, SETMAR, SETX, SF1,
SF3A1, SF3A3, SF3B2, SFR1, SFRP4, SFT2D3, SFXN5, SGK1, SGK3, SGPL1, SGSM3, SH2B2, SH2B3, SH2D6, SH3BGRL3, SH3BP1, SH3GL1, SH3GLB1, SH3KBP1, SH3RF2, SH3RF3, SHB, SHISA5, SHMT2, SIAH2,
SIDT1, SIDT2, SIK1, SIK2, SIM2, SIN3A, SIRT1, SIRT3, SIRT4, SIRT5, SIVA1, SIX1, SIX5, SKAP2, SKIL, SLBP, SLC10A7, SLC11A2, SLC12A3, SLC12A5, SLC12A9, SLC14A2, SLC16A1, SLC16A3, SLC17A7,
SLC19A1, SLC19A2, SLC20A2, SLC22A11, SLC22A23, SLC22A5, SLC25A1, SLC25A10, SLC25A19, SLC25A20, SLC25A22, SLC25A29, SLC25A32, SLC25A37, SLC25A38, SLC25A39, SLC25A45, SLC25A51, SLC26A2, SLC26A5, SLC26A6, SLC26A9, SLC27A1, SLC27A4, SLC27A5,
SLC29A1, SLC29A3, SLC2A13, SLC2A4, SLC2A8, SLC30A1, SLC30A5, SLC33A1, SLC33A2, SLC35A1, SLC35A4, SLC35A5, SLC35B1, SLC35B2, SLC35E2B, SLC35E4, SLC35F5, SLC36A1, SLC37A3, SLC37A4, SLC38A2, SLC39A10, SLC39A13, SLC3A2, SLC44A1,
SLC44A2, SLC48A1, SLC49A3, SLC4A8, SLC52A2, SLC5A5, SLC60A2, SLC61A1, SLC66A3, SLC67A1, SLC6A6, SLC7A6, SLC8B1, SLC9A1, SLC9A7, SLC9A8, SLCO3A1, SLCO4A1, SLIT2, SLX4, SMAD5, SMAD6, SMAGP, SMARCA4, SMARCB1,
SMARCC1, SMARCC2, SMARCD1, SMC3, SMCO4, SMG1, SMG6, SMIM12, SMIM13, SMIM14, SMIM29, SMIM5, SMIM7, SMIM8, SMNDC1, SMOX, SMPDL3A, SMURF1, SMYD5, SNAI1, SNAPC2, SNAPC4, SNAPC5, SNAPIN, SND1,
SNRNP25, SNRPA1, SNRPD1, SNRPD2, SNRPE, SNW1, SNX10, SNX11, SNX13, SNX16, SNX18, SNX19, SNX22, SNX4, SNX8, SOAT1, SOCS1, SOCS2, SOCS3, SOCS7, SOD2, SORL1, SOS1, SOS2, SOST,
SOWAHB, SOX6, SP2, SP6, SPA17, SPAG4, SPART, SPAST, SPATA20, SPATA24, SPATA2L, SPATA33, SPECC1, SPECC1L, SPEF1, SPEF2, SPEG, SPEN, SPG11, SPG7, SPHK1, SPIN1, SPIN4, SPIRE2, SPNS1,
SPOCK1, SPOP, SPOPL, SPPL2B, SPR, SPRED2, SPRY1, SPRY2, SPRYD4, SPRYD7, SPSB2, SPTB, SPTBN1, SPTBN4, SQLE, SRCIN1, SRD5A3, SREBF2, SREK1, SRF, SRGAP1, SRI, SRP68, SRPK1, SRPK2,
SRRM1, SRRM2, SRRM3, SRRT, SRSF10, SRSF4, SRSF5, SRXN1, SSB, SSBP3, SSBP4, SSH2, SSR3, SSX2IP, ST18, ST3GAL5, ST6GALNAC2, ST8SIA1, STAG1, STAG2, STAM2, STARD10, STARD3, STARD3NL, STAT2,
STAT3, STAT6, STAU1, STAU2, STEAP1, STEAP2, STIM1, STK10, STK11, STK17A, STK3, STK35, STK38, STMP1, STOML1, STOML2, STPG1, STPG2, STRIP1, STRIP2, STRN4, STT3B, STX10, STX11, STX16,
STX1A, STX3, STX6, STX7, STXBP3, STYX, STYXL1, SUCLA2, SUDS3, SUFU, SUGP2, SULF2, SUMF2, SUMO2, SUN2, SUOX, SUPT4H1, SUPT6H, SURF4, SURF6, SUSD6, SYBU, SYCE2, SYCE3, SYCP2L,
SYN3, SYNE2, SYNGR2, SYNJ2, SYNM, SYPL1, SYT17, SYT7, SYT8, SYVN1, SZRD1, TAB1, TACC1, TADA3, TAF12, TAF15, TAF1B, TAF1C, TAF5, TAF5L, TAF6L, TAF7, TAF8, TAFA3, TAGAP,
TALDO1, TAMM41, TANGO2, TAOK2, TAOK3, TAP2, TARBP1, TARP, TAX1BP1, TBC1D10A, TBC1D14, TBC1D2, TBC1D20, TBC1D23, TBC1D24, TBC1D25, TBC1D5, TBC1D9, TBCCD1, TBCD, TBK1, TBL2, TBL3, TBX1, TBX2,
TBX3, TBX6, TC2N, TCAIM, TCERG1, TCF3, TCF7L1, TCF7L2, TCHP, TCTN1, TCTN3, TDP1, TDP2, TDRD3, TDRD7, TECPR1, TEDC1, TEDC2, TEF, TELO2, TENT4A, TENT5A, TESC, TESK1, TESK2,
TEX261, TEX264, TEX48, TFAP4, TFE3, TFEB, TFPT, TFRC, TGFA, TGFB1, TGFB3, TGFBI, TGFBR1, TGM2, TH, THAP11, THAP12, THAP3, THAP6, THBS1, THBS3, THEM4, THPO, THRA, TIGAR,
TIGD7, TIMCC, TIMELESS, TIMM13, TIMM22, TIMM44, TIMM50, TIMM9, TINF2, TIPARP, TJAP1, TJP3, TK2, TKFC, TLCD1, TLCD3B, TLCD4-RWDD3, TLE1, TLK1, TLL2, TLR5, TLR9, TM7SF2, TM7SF3, TM9SF2,
TMBIM1, TMBIM4, TMBIM6, TMC8, TMED1, TMED2, TMED4, TMED5, TMEM101, TMEM106C, TMEM11, TMEM120A, TMEM121, TMEM126B, TMEM141, TMEM14A, TMEM14C, TMEM158, TMEM161A, TMEM167B, TMEM170A, TMEM179B, TMEM184A, TMEM184B, TMEM184C,
TMEM198, TMEM237, TMEM242, TMEM25, TMEM250, TMEM259, TMEM260, TMEM266, TMEM267, TMEM39B, TMEM44, TMEM53, TMEM64, TMEM65, TMEM82, TMEM91, TMEM92, TMEM95, TMEM98, TMPRSS9, TMTC2, TNFAIP3, TNFRSF19, TNFRSF1A, TNFRSF21,
TNFRSF8, TNK2, TNNI2, TNNT2, TNXB, TOB2, TOLLIP, TOM1L1, TOMM20L, TOMM40, TOMM6, TOMM7, TONSL, TOP2A, TOPBP1, TOR2A, TOX, TP53BP2, TP53I11, TP53I3, TP53INP2, TPBGL, TPCN1, TPD52, TPD52L2,
TPGS1, TPI1, TPM1, TPRA1, TPRN, TRA2B, TRABD, TRABD2B, TRADD, TRAF4, TRAF6, TRAM1, TRAP1, TRAPPC13, TRAPPC3, TRAPPC5, TRAPPC9, TREX1, TRIB1, TRIL, TRIM13, TRIM24, TRIM25, TRIM26, TRIM27,
TRIM28, TRIM37, TRIM39, TRIM47, TRIM50, TRIM58, TRIM65, TRIP10, TRIP11, TRMO, TRMT2A, TRMT44, TRMT61A, TRMT61B, TRNAU1AP, TRNT1, TRPC4AP, TRPM5, TRPM6, TRRAP, TSC22D2, TSC22D4, TSEN2, TSFM, TSHR,
TSKU, TSLIG3C, TSPAN13, TSPAN17, TSPAN31, TSPAN4, TSPAN9, TSR3, TSSC4, TTBK1, TTC21B, TTC31, TTC32, TTC33, TTC5, TTL, TTLL12, TTLL4, TUBA1A, TUBA1B, TUBB, TUBB2A, TUG1, TULP3, TUSC2,
TWIST1, TWSG1, TXLNA, TXNDC11, TXNDC16, TXNL4B, TYW1B, TYW2, U2AF1, U2AF2, UBA1, UBA52, UBA6, UBAC1, UBALD1, UBAP1L, UBC, UBE2B, UBE2D4, UBE2E2, UBE2E3, UBE2G2, UBE2I, UBE2L6, UBE2O,
UBE2Q1, UBE2R2, UBE2V1, UBE2V2, UBE2Z, UBE3A, UBE3B, UBE3C, UBE3D, UBE4B, UBN2, UBR2, UBR5, UBTD2, UBTF, UBXN1, UBXN2A, UBXN2B, UBXN7, UFD1, UFSP1, UGCG, UGGT2, UGT1A5, UHRF1,
UIMC1, ULBP3, ULK3, ULK4, UNC119, UNC13D, UNC45A, UNC50, UNC5CL, UNG, UNK, UPB1, UPF1, UPK2, UQCC2, UQCRB, UQCRC1, URGCP, UROD, USB1, USF2, USH1G, USP12, USP21, USP22,
USP36, USP4, USP42, USP47, USP48, USP53, USPL1, UTP18, UTP23, UTP25, UTP3, UTP6, UVRAG, UVSSA, VAMP1, VARS1, VARS2, VASP, VAV2, VCAN, VCF2, VDAC3, VEGFA, VEZF1, VGLL4,
VIPR1, VIRMA, VKORC1, VMO1, VOPP1, VPS13C, VPS13D, VPS18, VPS28, VPS33A, VPS36, VPS37A, VPS37D, VPS41, VPS4A, VPS8, VRK3, VSIG10L, VSTM2L, VTA1, VTI1A, VTI1B, VXN, WAPL, WASF1,
WASF2, WASL, WBP2, WBP4, WDFY2, WDR18, WDR19, WDR25, WDR26, WDR38, WDR4, WDR41, WDR43, WDR45B, WDR5, WDR6, WDR89, WDR90, WDTC1, WIPF2, WIPI1, WIZ, WNK1, WNT1, WNT11,
WNT2B, WNT7B, WNT9A, WRAP53, WRNIP1, WWOX, XAB2, XBP1, XKR8, XKR9, XPNPEP1, XPO1, XPO7, XRCC5, XRN2, XTBD1, XXYLT1, XYLB, YAP1, YARS2, YBEY, YBX2, YDJC, YIF1A, YIPF1,
YIPF3, YIPF6, YJU2, YKT6, YLPM1, YOD1, YPEL1, YPEL5, YTHDF2, YWHAG, YWHAH, YWHAZ, YY1, YY1AP1, ZAR1L, ZBBX, ZBED11, ZBP1, ZBTB10, ZBTB11, ZBTB18, ZBTB2, ZBTB20, ZBTB21, ZBTB22,
ZBTB25, ZBTB34, ZBTB35, ZBTB39, ZBTB4, ZBTB42, ZBTB44, ZBTB45, ZBTB7B, ZC2HC1A, ZC3H10, ZC3H14, ZC3H18, ZC3H3, ZC3H7A, ZC3H7B, ZC3HAV1, ZCCHC4, ZCWPW1, ZDHHC17, ZDHHC18, ZDHHC2, ZDHHC5, ZER1, ZFAND1,
ZFAND2A, ZFAND3, ZFAT, ZFP1, ZFP36L1, ZFP64, ZFP90, ZFP91, ZFPM1, ZFYVE21, ZFYVE9, ZG16B, ZHX2, ZIC2, ZIM2, ZKSCAN5, ZKSCAN8, ZMIZ1, ZMIZ2, ZMPSTE24, ZMYM2, ZMYM5, ZMYND19, ZNF140, ZNF143,
ZNF16, ZNF165, ZNF181, ZNF185, ZNF20, ZNF212, ZNF213, ZNF219, ZNF250, ZNF251, ZNF256, ZNF263, ZNF266, ZNF268, ZNF274, ZNF277, ZNF282, ZNF3, ZNF319, ZNF329, ZNF335, ZNF34, ZNF341, ZNF343, ZNF346,
ZNF354A, ZNF367, ZNF384, ZNF394, ZNF398, ZNF414, ZNF417, ZNF423, ZNF425, ZNF433, ZNF460, ZNF462, ZNF48, ZNF491, ZNF503, ZNF511, ZNF513, ZNF517, ZNF554, ZNF555, ZNF558, ZNF560, ZNF565, ZNF567, ZNF568,
ZNF576, ZNF579, ZNF581, ZNF582, ZNF587B, ZNF593, ZNF598, ZNF605, ZNF616, ZNF639, ZNF652, ZNF668, ZNF682, ZNF687, ZNF692, ZNF696, ZNF7, ZNF703, ZNF704, ZNF706, ZNF713, ZNF717, ZNF74, ZNF746, ZNF76,
ZNF763, ZNF768, ZNF778, ZNF783, ZNF786, ZNF808, ZNF814, ZNF827, ZNF837, ZNF839, ZNF84, ZNF843, ZNF878, ZNF891, ZNFX1, ZNHIT1, ZNHIT2, ZNHIT6, ZNRF1, ZNRF2, ZPBP, ZSCAN10, ZSCAN21, ZSCAN31, ZSCAN32,
ZXDC, ZYG11B, ZYX, ZZZ3

Gene set: CTCF 33576154 ChIP-Seq Human Liver ProstateCancer
Study: PMID:33576154
